Organism: Mus musculus
Source: singleCellBase
Tissue: Neural crest

Markers, PMID 31116992 (3):
Cdh5, Ecscr, Emcn

Cell type: Endothelial cells, Neural crest
Subtypes: Blood vessel-derived endothelial cells
Papers: An Atlas of Vagal Sensory Neurons and Their Molecular Specialization
